Hemolytic anemia due to red cell pyruvate kinase deficiency
Homo sapiens, Orphanet rare diseases and associated genes

A rare, genetic metabolic disorder due to pyruvate kinase deficiency characterized by a variable degree of chronic nonspherocytic hemolytic anemia resulting in a variable clinical manifestations ranging from fatal anemia at birth to a to a fully compensated hemolysis without apparent anemia.

Identifier: ORPHA:766
Parent terms: is a Pyruvate metabolism disorder; is a Hemolytic anemia due to a disorder of glycolytic enzymes

Associated genes (1):
- PKLR (pyruvate kinase L/R): disease-causing germline mutation(s), PMID:15953013 PMID:16704447
